Organism: Mus musculus
Source: CellMarker 2.0
Tissue: Heart muscle
Condition: normal

Marker genes (3):
- Nanog (Nanog homeobox): review (PMID 33170214)
- Pou5f1 (POU domain, class 5, transcription factor 1): review (PMID 33170214)
- Sox2 (SRY (sex determining region Y)-box 2): review (PMID 33170214)

Cell type: Embryonic stem cell, Heart muscle
Cell Ontology: CL:0002322
Papers: TENET: gene network reconstruction using transfer entropy reveals key regulatory factors from single cell transcriptomic data. Nucleic acids research 2020 (PMID 33170214)
